Disease: Vascular Ehlers-Danlos syndrome
Species: Homo sapiens
Database: Orphanet rare diseases and associated genes
Description: A rare genetic connective tissue disorder typically characterized by the association of unexpected organ fragility (arterial/bowel/gravid uterine rupture) with inconstant physical features as thin, translucent skin, easy bruising and acrogeric traits.
Identifier: ORPHA:286
Parent terms: is a Ehlers-Danlos syndrome; is a Rare disease with thoracic aortic aneurysm and aortic dissection

Associated genes (1):
- COL3A1 (collagen type III alpha 1 chain): disease-causing germline mutation(s), PMID:20301667
